GOBP_ESTABLISHMENT_OF_LYMPHOCYTE_POLARITY
Mus musculus, MSigDB 2026.2.Mm, GO biological process

establishment of lymphocyte polarity

Exact source: GO:0001767

Members (16):
- Scrib (scribbled planar cell polarity)
- Crtam (cytotoxic and regulatory T cell molecule)
- Ccl21b (C-C motif chemokine ligand 21B (leucine))
- Ccr7 (C-C motif chemokine receptor 7)
- Ccl21a (C-C motif chemokine ligand 21 (serine))
- Dock8 (dedicator of cytokinesis 8)
- Myh9 (myosin, heavy polypeptide 9, non-muscle)
- Gsn (gelsolin)
- Cyp26b1 (cytochrome P450, family 26, subfamily b, polypeptide 1)
- Ccl19 (C-C motif chemokine ligand 19)
- Abl2 (ABL proto-oncogene 2, non-receptor tyrosine kinase)
- Flot2 (flotillin 2)
- Traf3ip2 (TRAF3 interacting protein 2)
- Ripor2 (RHO family interacting cell polarization regulator 2)
- Abl1 (Abl proto-oncogene 1, non-receptor tyrosine kinase)
- Dock2 (dedicator of cyto-kinesis 2)
